Organism: Gallus gallus
Source: Gene Ontology annotations
Aspect: biological process
Evidence codes: IEA electronic annotation

Genes annotated directly (1):
- CRB2 (crumbs 2, cell polarity complex component): involved in, IEA

GO term: ingression involved in gastrulation with mouth forming second
The migration of individual cells into the embryo involved in deuterostomic gastrulation.
Identifier: GO:0055111
Parent terms: is a cell migration involved in gastrulation; part of gastrulation with mouth forming second
